Relations of Homo sapiens NPAP1 in curated interaction databases, through Pathway Commons

NPAP1 interacts with ACACB (BioGRID) [PMID 33961781]; DGCR6 (BioGRID) [PMID 33961781]; DSG4 (BioGRID) [PMID 33961781]; DUSP14 (BioGRID) [PMID 33961781]; ITGA8 (BioGRID) [PMID 33961781]; LDHC (BioGRID) [PMID 33961781]; LRRC15 (BioGRID) [PMID 33961781]; PLPPR4 (BioGRID) [PMID 33961781].